# MP_ABNORMAL_LYMPH_NODE_SECONDARY_FOLLICLE_MORPHOLOGY

Organism: Mus musculus
Source: MSigDB 2026.2.Mm, Mammalian Phenotype Ontology

any structural anomaly of a lymph node primary follicle that has undergone antigenic challenge and is characterized by a ring of concentrically packed B lymphocytes surrounding a germinal center, which contains proliferating B cells, and a mantle area that contains nondividing B cells and some helper T cells with macrophages and follicular dendritic cells interspersed

Members (24):
- Traf2 (TNF receptor-associated factor 2)
- Hr (Hr, lysine demethylase and nuclear receptor corepressor)
- Btk (Bruton agammaglobulinemia tyrosine kinase)
- Cd37 (CD37 antigen)
- Rras2 (RAS oncogene related 2)
- Cebpb (CCAAT/enhancer binding protein beta)
- Klhl6 (kelch-like 6)
- Lgals9 (lectin, galactose binding, soluble 9)
- Pou2af1 (POU domain, class 2, associating factor 1)
- Prkcd (protein kinase C, delta)
- Cxcl13 (C-X-C motif chemokine ligand 13)
- Bcl6 (B cell leukemia/lymphoma 6)
- Cd40lg (CD40 ligand)
- Irf4 (interferon regulatory factor 4)
- Unc13d (unc-13 homolog D)
- Nfkb2 (nuclear factor of kappa light polypeptide gene enhancer in B cells 2, p49/p100)
- Cd40 (CD40 antigen)
- Tnf (tumor necrosis factor)
- Lat (linker for activation of T cells)
- Pik3cd (phosphatidylinositol-4,5-bisphosphate 3-kinase catalytic subunit delta)
- Cdkn2b (cyclin dependent kinase inhibitor 2B)
- Ccr7 (C-C motif chemokine receptor 7)
- Bhlhe40 (basic helix-loop-helix family, member e40)
- Rc3h1 (RING CCCH (C3H) domains 1)

Exact source: MP:0002346
